# ZNF45

Organism: Homo sapiens
Source: miEAA, NPInter mature

microRNAs (31):
- hsa-miR-1179
- hsa-miR-1272
- hsa-miR-1279
- hsa-miR-1284
- hsa-miR-129-2-3p
- hsa-miR-134-5p
- hsa-miR-183-3p
- hsa-miR-1910-5p
- hsa-miR-202-3p
- hsa-miR-20a-3p
- hsa-miR-27b-3p
- hsa-miR-299-3p
- hsa-miR-29a-3p
- hsa-miR-29b-1-5p
- hsa-miR-29b-2-5p
- hsa-miR-3118
- hsa-miR-3136-5p
- hsa-miR-383-5p
- hsa-miR-4288
- hsa-miR-4298
- hsa-miR-4310
- hsa-miR-455-3p
- hsa-miR-508-3p
- hsa-miR-568
- hsa-miR-629-3p
- hsa-miR-632
- hsa-miR-641
- hsa-miR-659-3p
- hsa-miR-875-3p
- hsa-miR-9-3p
- hsa-miR-943
